Gene list: GOMF_RIBONUCLEASE_INHIBITOR_ACTIVITY
Species: Mus musculus
Database: MSigDB 2026.2.Mm, GO molecular function
Description: ribonuclease inhibitor activity
Exact source: GO:0008428

Members (6):
Abce1 Brat1 Lrrc78 Rnh1 Tmbim6 Ube3d
